GO term: detoxification of zinc ion
Species: Canis lupus familiaris
Database: Gene Ontology annotations
Description: Any process that reduces or removes the toxicity of zinc ion. These include transport of zinc away from sensitive areas and to compartments or complexes whose purpose is sequestration of zinc ion.
Identifier: GO:0010312
Parent terms: is a detoxification of inorganic compound; part of stress response to zinc ion
Aspect: biological process
Evidence codes: IBA biological aspect of ancestor; IEA electronic annotation

Genes annotated directly (2):
- SLC30A1 (solute carrier family 30 member 1): involved in, IBA; IEA
- SLC30A10 (solute carrier family 30 member 10): involved in, IBA; IEA
